pseudopodium membrane
Xenopus tropicalis, Gene Ontology annotations

The portion of the plasma membrane surrounding a pseudopodium.

Identifier: GO:0031260
Parent terms: is a cell projection membrane; part of pseudopodium
Aspect: cellular component
Evidence codes: IEA electronic annotation

Genes annotated directly (1):
- rab25 (RAB25, member RAS oncogene family): located in, IEA
